Gene list: Endothelial Cell Embryo Mouse
Species: Mus musculus
Database: Enrichr library CellMarker 2024
Set type: marker genes of a cell type
Resource: http://bio-bigdata.hrbmu.edu.cn/CellMarker/

Genes (13):
- Kdr (kinase insert domain protein receptor)
- Sox18 (SRY (sex determining region Y)-box 18)
- Egfl7 (EGF-like domain 7)
- Hbegf (heparin-binding EGF-like growth factor)
- Pecam1 (platelet/endothelial cell adhesion molecule 1)
- Flt1 (FMS-like tyrosine kinase 1)
- Kit (Kit proto-oncogene receptor tyrosine kinase)
- Tek (TEK receptor tyrosine kinase)
- Lyve1 (lymphatic vessel endothelial hyaluronan receptor 1)
- Klhl4 (kelch-like 4)
- Flii (flightless I actin binding protein)
- Ptprb (protein tyrosine phosphatase receptor type B)
- Vwf (Von Willebrand factor)
